Organism: Xenopus tropicalis
Source: Gene Ontology annotations
Aspect: molecular function
Further genes annotated only to more specific terms: 400
Evidence codes: IBA biological aspect of ancestor; IEA electronic annotation; ISS sequence or structural similarity

Genes annotated directly (3):
- flcn (folliculin): enables, ISS
- ndufa9 (NADH:ubiquinone oxidoreductase subunit A9): enables, IBA
- vcp (valosin containing protein): enables, ISS (has input FACT complex)

Genes annotated directly: enables, IEA (7):
actn3, apc, brk1, hmbox1, kif3a, mtor, pex26

GO term: protein-containing complex binding
Binding to a macromolecular complex.
Identifier: GO:0044877
Synonyms: protein complex binding
Parent terms: is a binding
Child terms with annotated genes: complement component C1q complex binding (1); integrin binding (46); collagen binding (12); anaphase-promoting complex binding (4); immunoglobulin binding (3); MHC protein complex binding (8); spectrin binding (6); nucleosome binding (24); G-protein beta/gamma-subunit complex binding (14); AP-2 adaptor complex binding (1); AP-1 adaptor complex binding (1); AP-3 adaptor complex binding (1); ribonucleoprotein complex binding (62); activin binding (8); actin filament binding (169); TAP complex binding (1); oligosaccharyltransferase complex binding (1); BBSome binding (1); TSC1-TSC2 complex binding (1); fibrinogen binding (1); proteasome binding (6); dynein complex binding (10); protein-lipid complex binding (8); Arp2/3 complex binding (7); GATOR1 complex binding (1); P-TEFb complex binding (1); intraciliary transport particle A binding (1); intraciliary transport particle B binding (2); gamma-tubulin complex binding (1); retromer complex binding (2); CCR4-NOT complex binding (2)
